Gene list: Leber Congenital Amaurosis
Species: Homo sapiens
Database: Harmonizome dataset HuGE Navigator Gene-Phenotype Associations
Description: A retinal disease that is characterized by nystagmus, sluggish or no pupillary responses, and severe vision loss or blindness. (Human Disease Ontology, DOID_14791)
Set type: phenotype
Association: gene-phenotype associations by automated GWAS curation
Measurement: genetic association by text-mining

Genes (7):
AIPL1, IQCB1, LCA5, NMNAT1, PCARE, PRPH2, RD3
